Organism: Macaca mulatta
Source: Gene Ontology annotations
Aspect: biological process
Evidence codes: IEA electronic annotation; ISS sequence or structural similarity

Genes annotated directly (1):
- TYROBP (transmembrane immune signaling adaptor TYROBP): involved in, ISS

Genes annotated directly: involved in, IEA (5):
- ICAM1 (intercellular adhesion molecule 1)
- ITGAL (integrin subunit alpha L)
- PLXNA1 (plexin A1)
- SEMA6D (semaphorin 6D)
- TREM2 (triggering receptor expressed on myeloid cells 2)

GO term: T cell activation via T cell receptor contact with antigen bound to MHC molecule on antigen presenting cell
The change in morphology and behavior of a mature or immature T cell resulting from exposure to an antigen for which its T cell receptor is specific bound to an MHC molecule on an antigen presenting cell, leading to the initiation or perpetuation of an immune response.
Identifier: GO:0002291
Synonyms: T lymphocyte activation via T cell receptor contact with antigen bound to MHC molecule on antigen presenting cell; T-cell activation via T cell receptor contact with antigen bound to MHC molecule on antigen presenting cell; T-lymphocyte activation via T cell receptor contact with antigen bound to MHC molecule on antigen presenting cell
Parent terms: is a T cell activation involved in immune response
